Cancer cell, Pancreas, Pancreatic Ductal Adenocarcinoma
Mus musculus, CellMarker 2.0

Cell Ontology: CL:0001064
Papers: Integrative spatial analysis of cell morphologies and transcriptional states with MUSE. Nature biotechnology 2022 (PMID 35347329)
Tissue: Pancreas
Condition: Pancreatic Ductal Adenocarcinoma

Marker genes (5):
- Apol1: experiment (PMID 35347329)
- Lmac2: experiment (PMID 35347329)
- Krt17 (keratin 17): experiment (PMID 35347329)
- Lamc2 (laminin, gamma 2): experiment (PMID 35347329)
- Krt19 (keratin 19): experiment (PMID 35347329)
